Organism: Danio rerio
Source: Alliance of Genome Resources disease annotations
Evidence codes: IEA electronic annotation

Associated genes (1):
- bcor (BCL6 corepressor): implicated via orthology, IEA based on BCOR (Hsa), Bcor (Mmu)

Disease: syndromic microphthalmia 2
A syndromic microphthalmia characterized by ocular defects including microphthalmia, microcornea, and congentital cataract; facial dysmorphism including septate nasal cartilage with high nasal bridge; congenital heart defects, most commonly a septal defect; and dental anomalies, most commonly persistent primary teeth and radiculomegaly that has material basis in mutation in the BCL6 corepressor gene on chromosome Xp11.
Identifier: DOID:0111809
Synonyms: ANOP2; cataract-microphthalmia-radiculomegaly-cardiac septal defect syndrome; cataracts, microphthalmia, radiculomegaly and septal heart defects; MAA2; Marashi Gorlin syndrome; MCOPS2
Parent terms: is a X-linked dominant disease; is a syndromic microphthalmia; is a heart septal defect; is a cataract
